cell population proliferation
Canis lupus familiaris, Gene Ontology annotations

The multiplication or reproduction of cells, resulting in the expansion of a cell population.

Identifier: GO:0008283
Parent terms: is a cellular process
Child terms with annotated genes: inner cell mass cell proliferation (1); trophectodermal cell proliferation (1); growth plate cartilage chondrocyte proliferation (3); mesenchymal cell proliferation (6); glial cell proliferation (8); muscle cell proliferation (7); osteoblast proliferation (2); common myeloid progenitor cell proliferation (1); chondrocyte proliferation (5); germ cell proliferation (1); epithelial cell proliferation (36); myoblast proliferation (1); neural precursor cell proliferation (29); leukocyte proliferation (23); hair follicle cell proliferation (2); cell proliferation in bone marrow (1); stem cell proliferation (14); cell proliferation involved in kidney development (4); cell proliferation involved in heart valve development (1)
Aspect: biological process
Evidence codes: IBA biological aspect of ancestor; IEA electronic annotation

Genes annotated directly (3):
- A0A8I3S587: involved in, IBA; IEA
- IGF1 (insulin like growth factor 1): involved in, IBA; IEA
- POLR3G (RNA polymerase III subunit G): involved in, IBA; IEA

Genes annotated directly: involved in, IEA (33):
SDCBP2, FBXW8, TBCK, MVP, CDK5RAP3, BRAT1, DLX5, BOP1, CHRD, THPO, CSF1R, NELFB, SIX2, ROR1, USP13, SACK1D, PDK1, OSM, A0A8I3NGQ0, NOG, OTUD6B, USPL1, CITED2, SACK1B, LIFR,
CNTNAP2, SLC20A1, MRPS27, SACK1A, LARP1, ATAD5, MELK, GLUL

Further genes annotated to more specific terms (130):
A0A8I3MUN0, ABCB1, ACE, AKNA, ARHGEF2, ARIH2, ATF2, ATF5, ATOH8, BGLAP, BLOC1S2, BMP10, BMP4, BMP7, BMPER, BMPR2, CD180, CD19, CD34, CD40LG, CD70, CD79A, CDH13, CEBPB, CEP120,
CER1, CFAP100, CLDN18, CLU, CSF1, CTPS1, DCT, DDIT3, DDR2, DIPK2A, DIXDC1, DLG1, DLX3, DMRT1, DOCK7, DSG2, EBI3, EML1, EPHA2, EPHB1, EREG, ERN1, ETV6, F2RL1, FAP,
FERMT1, FGF10, FGF4, FGL1, FIGNL1, GAPT, GJA1, GPC3, HEATR1, HELLS, HOOK3, ICAM3, ID2, IL34, IL6, ITGB1BP1, KCNA1, KIF14, LMBR1L, MEGF10, MIOS, MSX1, MUS81, MUSTN1, NAA35,
NDUFS2, NES, NF2, NFIB, NFKBIZ, NOTCH1, NPPC, NPR2, NR4A3, NRARP, NUMBL, OR51E2, OSR1, PCM1, PDGFRB, PROK1, PROK2, PTPRC, RAB10, RACGAP1, RASGRP1, RETNLB, RHBDF2, RNF43, SCRG1,
SDR16C5, SFRP2, SHANK3, SIX3, SLAMF1, SLC26A2, SOX11, SOX4, SOX9, STC1, TBX2, TEK, TGFB2, THAP1, THAP10, TNFSF18, TRIM3, TRIM71, TRNP1, TWIST1, VAV1, WNT1, WNT16, WNT2, WNT2B,
WNT3A, WNT5A, YAP1, ZNRF3, ZPR1
